# import across plasma membrane (GO:0098739)

Organism: Mus musculus
Source: miEAA, GO Annotations indirect mature

microRNAs (27):
mmu-miR-1187, mmu-miR-1198-5p, mmu-miR-136-5p, mmu-miR-149-5p, mmu-miR-297a-5p, mmu-miR-297b-5p, mmu-miR-297c-5p, mmu-miR-30e-5p, mmu-miR-324-3p, mmu-miR-425-5p, mmu-miR-466a-5p, mmu-miR-466d-5p, mmu-miR-466e-5p, mmu-miR-466i-5p, mmu-miR-466k, mmu-miR-466l-5p, mmu-miR-466m-3p, mmu-miR-466n-3p, mmu-miR-466o-3p, mmu-miR-466p-5p, mmu-miR-466q, mmu-miR-500-3p, mmu-miR-501-3p, mmu-miR-511-3p, mmu-miR-541-5p,
mmu-miR-675-3p, mmu-miR-9-5p
